Phenotype: decreased cellular phosphatidylethanolamine level
Species: Schizosaccharomyces pombe
Database: PomBase single-locus phenotype annotations
Description: A cell phenotype observed in the vegetative growth phase of the life cycle in which the amount of phosphatidylethanolamine measured in a cell is lower than normal.
Identifier: FYPO:0001285
Synonyms: decreased cellular PE level; decreased cellular phosphatidylethanolamine level during vegetative growth; reduced cellular phosphatidylethanolamine level
Parent terms: is a decreased level of substance in cell during vegetative growth

Genes whose perturbation gives this phenotype (1):
- pps1 (CDP-diacylglycerol-serine O-phosphatidyltransferase Pps1): pps1delta (deletion, Chromatography) PMID:17905925
